# Endocytosis

Organism: Homo sapiens
Source: Human Protein Atlas

Genes (130):
- PLA2R1 (phospholipase A2 receptor 1)
- SNX18 (sorting nexin 18)
- HIP1R (huntingtin interacting protein 1 related)
- USP33 (ubiquitin specific peptidase 33)
- LRP2 (LDL receptor related protein 2)
- DAB2 (DAB adaptor protein 2)
- GHR (growth hormone receptor)
- SYNRG (synergin gamma)
- TNK2 (tyrosine kinase non receptor 2)
- BCL2L1 (BCL2 like 1)
- RAB5A (RAB5A, member RAS oncogene family)
- ASGR1 (asialoglycoprotein receptor 1)
- MICALL1 (MICAL like 1)
- SORL1 (sortilin related receptor 1)
- PIK3CB (phosphatidylinositol-4,5-bisphosphate 3-kinase catalytic subunit beta)
- STON1 (stonin 1)
- MRC2 (mannose receptor C-type 2)
- SNX9 (sorting nexin 9)
- CLEC4F (C-type lectin domain family 4 member F)
- PACSIN2 (protein kinase C and casein kinase substrate in neurons 2)
- NECAP1 (NECAP endocytosis associated 1)
- DNM2 (dynamin 2)
- DNM1L (dynamin 1L)
- LDLRAP1 (low density lipoprotein receptor adaptor protein 1)
- MYO6 (myosin VI)
- UNC119 (unc-119 lipid binding chaperone)
- MTMR9 (myotubularin related protein 9)
- SH3GL2 (SH3 domain containing GRB2 like 2, endophilin A1)
- SNX5 (sorting nexin 5)
- SH3BP4 (SH3 domain binding protein 4)
- SNX33 (sorting nexin 33)
- LRP10 (LDL receptor related protein 10)
- AP2S1 (adaptor related protein complex 2 subunit sigma 1)
- RABGAP1L (RAB GTPase activating protein 1 like)
- CLINT1 (clathrin interactor 1)
- AP2A2 (adaptor related protein complex 2 subunit alpha 2)
- CD209 (CD209 molecule)
- ARC (activity regulated cytoskeleton associated protein)
- LRP4 (LDL receptor related protein 4)
- MSR1 (macrophage scavenger receptor 1)
- CLEC4M (C-type lectin domain family 4 member M)
- MAGI2 (membrane associated guanylate kinase, WW and PDZ domain containing 2)
- DNM1 (dynamin 1)
- EPN2 (epsin 2)
- NECAP2 (NECAP endocytosis associated 2)
- RUBCN (rubicon autophagy regulator)
- GAPVD1 (GTPase activating protein and VPS9 domains 1)
- BIN1 (bridging integrator 1)
- AP2M1 (adaptor related protein complex 2 subunit mu 1)
- EPS15 (epidermal growth factor receptor pathway substrate 15)
- MTMR6 (myotubularin related protein 6)
- RABEP2 (rabaptin, RAB GTPase binding effector protein 2)
- LRP1 (LDL receptor related protein 1)
- LRP3 (LDL receptor related protein 3)
- FKBP15 (FKBP prolyl isomerase family member 15)
- PIP5K1C (phosphatidylinositol-4-phosphate 5-kinase type 1 gamma)
- AP2B1 (adaptor related protein complex 2 subunit beta 1)
- LRP6 (LDL receptor related protein 6)
- ASGR2 (asialoglycoprotein receptor 2)
- ESYT2 (extended synaptotagmin 2)
- RIN2 (Ras and Rab interactor 2)
- ITSN1 (intersectin 1)
- PIK3C2A (phosphatidylinositol-4-phosphate 3-kinase catalytic subunit type 2 alpha)
- NME1 (NME/NM23 nucleoside diphosphate kinase 1)
- CTTN (cortactin)
- NOSTRIN (nitric oxide synthase trafficking)
- SGIP1 (SH3GL interacting endocytic adaptor 1)
- PIK3CG (phosphatidylinositol-4,5-bisphosphate 3-kinase catalytic subunit gamma)
- ITSN2 (intersectin 2)
- FNBP1L (formin binding protein 1 like)
- PACSIN1 (protein kinase C and casein kinase substrate in neurons 1)
- FCHO2 (FCH and mu domain containing endocytic adaptor 2)
- STON2 (stonin 2)
- APLP1 (amyloid beta precursor like protein 1)
- CUBN (cubilin)
- FCHO1 (FCH and mu domain containing endocytic adaptor 1)
- APP (amyloid beta precursor protein)
- SIGLEC1 (sialic acid binding Ig like lectin 1)
- PACSIN3 (protein kinase C and casein kinase substrate in neurons 3)
- VLDLR (very low density lipoprotein receptor)
- EHBP1 (EH domain binding protein 1)
- RUFY1 (RUN and FYVE domain containing 1)
- STAB2 (stabilin 2)
- CLEC10A (C-type lectin domain containing 10A)
- FNBP1 (formin binding protein 1)
- DNM3 (dynamin 3)
- SYNJ1 (synaptojanin 1)
- SH3GL3 (SH3 domain containing GRB2 like 3, endophilin A3)
- EPS15L1 (epidermal growth factor receptor pathway substrate 15 like 1)
- RABGEF1 (RAB guanine nucleotide exchange factor 1)
- SH3GL1 (SH3 domain containing GRB2 like 1, endophilin A2)
- AAK1 (AP2 associated kinase 1)
- SORT1 (sortilin 1)
- CALY (calcyon neuron specific vesicular protein)
- LMBR1L (limb development membrane protein 1 like)
- LRP5 (LDL receptor related protein 5)
- ARHGAP27 (Rho GTPase activating protein 27)
- CLEC9A (C-type lectin domain containing 9A)
- RNASEK (ribonuclease K)
- DGKD (diacylglycerol kinase delta)
- LMBRD1 (LMBR1 domain containing 1)
- RINL (Ras and Rab interactor like)
- DBNL (drebrin like)
- RIN1 (Ras and Rab interactor 1)
- PICALM (phosphatidylinositol binding clathrin assembly protein)
- RABEP1 (rabaptin, RAB GTPase binding effector protein 1)
- LRP1B (LDL receptor related protein 1B)
- LRP12 (LDL receptor related protein 12)
- PSTPIP1 (proline-serine-threonine phosphatase interacting protein 1)
- ANK2 (ankyrin 2)
- BECN1 (beclin 1)
- RAB22A (RAB22A, member RAS oncogene family)
- LDLR (low density lipoprotein receptor)
- LRP8 (LDL receptor related protein 8)
- EPN1 (epsin 1)
- USP20 (ubiquitin specific peptidase 20)
- HIP1 (huntingtin interacting protein 1)
- BTBD8 (BTB domain containing 8)
- MARCHF3 (membrane associated ring-CH-type finger 3)
- ABL1 (ABL proto-oncogene 1, non-receptor tyrosine kinase)
- SH3KBP1 (SH3 domain containing kinase binding protein 1)
- ANKFY1 (ankyrin repeat and FYVE domain containing 1)
- OPHN1 (oligophrenin 1)
- LY75 (lymphocyte antigen 75)
- FCHSD2 (FCH and double SH3 domains 2)
- MARCHF2 (membrane associated ring-CH-type finger 2)
- TFRC (transferrin receptor)
- MRC1 (mannose receptor C-type 1)
- TRIP10 (thyroid hormone receptor interactor 10)
- AP2A1 (adaptor related protein complex 2 subunit alpha 1)
